Organism: Schizosaccharomyces pombe
Source: Gene Ontology annotations
Aspect: molecular function
Evidence codes: ISO sequence orthology

Genes annotated directly (1):
- SPOM_SPAC1039.07C (alanine-glyoxylate transaminase): enables, ISO

GO term: L-alanine:glyoxylate transaminase activity
Catalysis of the reaction: L-alanine + glyoxylate = pyruvate + glycine.
Identifier: GO:0008453
Synonyms: alanine-glyoxylate aminotransferase activity; alanine-glyoxylate transaminase activity
Parent terms: is a L-alanine:oxo-acid transaminase activity
